Transcription factor: NKX2-3 (NK2 homeobox 3)
Species: Homo sapiens
Database: ChEA3 tissue library, liver
Content: genes co-expressed with the factor in samples of this tissue

Co-expressed genes (300):
KCNC2, FZD8, MTATP8P1, ECEL1, UNC5D, RP11-88L20.1, SP8, PAK3, ARHGAP36, DIO2, POU3F2, SKOR2, POU3F3, STUM, ZFHX3, FOXB2, RP11-299H22.3, NOVA2, HMGB3, FEZF2, CSGALNACT1, RP11-299H22.4, SLCO1C1, MTND4P26, SALL3,
RP11-424I3.1, ZIC5, TAS2R41, KCNK9, CTD-2108O9.4, TNRC6C, ASPHD1, HOXB1, HLA-DQB2, CRB2, RASD1, TSPAN7, ADGRG5, RPL18AP14, ACTC1, PODXL, RP11-468N14.11, KRT19P4, TMEM88, MSGN1, PCDH8, MEX3D, ANKRD30BL, HAND1, CR848007.5,
HAPLN1, CD24P4, HS3ST4, NPAS3, NRG2, PLPPR3, CD34, FCHO1, DNMT3B, RP11-70K10.2, RP11-703P11.1, IGLON5, MTND4P35, CPEB2, SLC7A3, RPL7P1, DCHS1, DOK4, TMEFF1, TMEM273, ARPP21, FOXF2, PRAMEF32P, PDX1, LIN28A,
VRTN, MTCYBP18, POLR2C, OR13C4, ZSCAN10, CA5A, SIK1, PTCH1, DNER, TMEM163, RP11-72I18.1, PTPN5, ZNF423, PRKACA, CXXC4, MAFK, RP11-615I2.3, NPM1P11, HIGD1AP6, AKAP12, SLCO2A1, PSKH2, RP11-248B24.5, ADAMTS18, HSPB6,
FAM167A, RP11-655M14.4, RP3-377O6.2, NRIP1, OLIG2, DNM1P50, RAX, TUBBP10, SPINK2, APLNR, SLC16A14, RPL15P4, CFC1, SPTBN2, MMRN2, IGLL1, TBXT, MYH10, ZIC3, GDF3, RPL6P29, FGD5, OR13C1P, LBX1, CASTOR3P,
ZMYND15, TTYH2, AC254944.1, MYRF, BHLHE23, RP4-808O4.2, RBMX2P4, SERPINB9, HOXA9, KB-1517D11.2, SELENOV, CRYGD, CRYGEP, PAEP, FAM43A, AC010731.6, FIGNL2, C1QL1, GSG1L, ERG, DNAH11, RP11-405A12.1, POU4F3, CHRNE, ELOA3DP,
CATSPERB, CTD-2287O16.1, NMNAT1P1, GRIK5, PAX3, HOXA6, ACNATP, HOXD9, LSAMP, HOXA10, PDE1C, CCDC140, RPS6KA2, RGS5, APLN, MMRN1, HES4, DPY19L2P3, IRX4, EGFL7, EPAS1, MTND2P5, CTD-2265D6.2, RP11-525E9.1, NPHP3-ACAD11,
EPB41L3, MYL7, AC104772.1, POLR3GP1, R3HDM2P1, MECOM, RP11-34P1.2, ELAPOR2, BCAR1, TMEM235, RP11-262D11.2, GLCE, FGF16, ATOH7, ZNF516, RNFT1P2, FTH1P26, MROH1, MATCAP1, ZNF521, UNCX, CRCP, HOXD8, THAP12P3, C9orf57,
RPL7P17, KDM3B, PLXNA2, CNTRL, LAMA4, JADE1, PKP4P1, PRAMEF35P, VPREB1, PCSK1, HCN4, DNAH2, IRF4, ACVRL1, RP11-777B9.1, GALNT8, REPS2, ADGRG6, GPR20, TAFA5, SMAD9, PDE10A, SLC32A1, PRSS57, SOX3,
PDE3A, HOXC12, MRPS31P2, RP5-1022E24.6, IGDCC3, TIE1, CD1A, ALOX15, HOXA7, CCDC136, KRT86, NPR3, NLRP2, HOXA11, EBF2, TEK, CBX5, COLEC12, ERVW-1, BCR, ZDHHC22, RP11-597M17.2, VWF, EPHA8, RP11-325O24.5,
CR769776.3, OR2L8, RAB11FIP3, TET1, RP11-810H18.1, CHST8, MCAM, LTV1P1, PCDH10, KCNA6, ELAVL4, HMX1, MTAPP2, CRIM1, GNPTG, HOXD3, GAL3ST3, OR2L3, BEND4, CTD-2224J9.8, CBX8, RTTN, PMEL, ITGA7, CALCRL,
SETP11, DLL1, AFF2, C1QTNF1, OAT, SNAPC1, RP11-757O6.7, BCL11A, RP11-561N12.1, HIC2, SFMBT2, FGFR1, USP17L7, FHL5, FLT1, HOXD11, CYB5D1, MTUS1, TXNDC5, CACNG7, NCAM2, NXPH2, TLE6, SCARA5, CTD-2576D5.2
